Disease: attention deficit hyperactivity disorder
Species: Xenopus laevis
Database: Alliance of Genome Resources disease annotations
Description: A specific developmental disorder that is characterized by co-existence of attentional problems and hyperactivity, with each behavior occurring infrequently alone and symptoms starting before seven years of age.
Identifier: DOID:1094
Synonyms: ADHD; attention deficit disorder; attention deficit disorders; attention deficit disorder with hyperactivity; attention deficit hyperactivity disorders; hyperactivity of childhood
Parent terms: is a Attention Deficit and Disruptive Behavior Disorders
Evidence codes: IEA electronic annotation

Associated genes (53):
- acp1.L (acid phosphatase 1 L homeolog): implicated via orthology, IEA based on ACP1 (Hsa)
- acp1.S (acid phosphatase 1 S homeolog): implicated via orthology, IEA based on ACP1 (Hsa)
- adra2a.L (adrenoceptor alpha 2A L homeolog): implicated via orthology, IEA based on ADRA2A (Hsa)
- adra2a.S (adrenoceptor alpha 2A S homeolog): implicated via orthology, IEA based on ADRA2A (Hsa)
- app.L (amyloid beta precursor protein L homeolog): implicated via orthology, IEA based on APP (Hsa)
- app.S (amyloid beta precursor protein S homeolog): implicated via orthology, IEA based on APP (Hsa)
- ar.L (androgen receptor L homeolog): implicated via orthology, IEA based on AR (Hsa)
- bace1.L (beta-site APP-cleaving enzyme 1 L homeolog): implicated via orthology, IEA based on BACE1 (Hsa)
- bace1.S (beta-site APP-cleaving enzyme 1 S homeolog): implicated via orthology, IEA based on BACE1 (Hsa)
- baiap2.L (BAI1-associated protein 2 L homeolog): implicated via orthology, IEA based on BAIAP2 (Hsa)
- baiap2.S (BAI1-associated protein 2 S homeolog): implicated via orthology, IEA based on BAIAP2 (Hsa)
- cdh2.L (cadherin 2 L homeolog): implicated via orthology, IEA based on CDH2 (Hsa)
- cdh2.S (cadherin 2 S homeolog): implicated via orthology, IEA based on CDH2 (Hsa)
- comt.2.S (catechol-O-methyltransferase gene 2 S homeolog): implicated via orthology, IEA based on COMT (Hsa)
- comt.L (catechol-O-methyltransferase L homeolog): implicated via orthology, IEA based on COMT (Hsa)
- comt.S (catechol-O-methyltransferase S homeolog): implicated via orthology, IEA based on COMT (Hsa)
- dbh.L (dopamine beta-hydroxylase (dopamine beta-monooxygenase) L homeolog): implicated via orthology, IEA based on DBH (Hsa)
- dbh.S (dopamine beta-hydroxylase (dopamine beta-monooxygenase) S homeolog): implicated via orthology, IEA based on DBH (Hsa)
- dcdc2.L (doublecortin domain containing 2 L homeolog): implicated via orthology, IEA based on DCDC2 (Hsa)
- dcdc2.S (doublecortin domain containing 2 S homeolog): implicated via orthology, IEA based on DCDC2 (Hsa)
- dock3.L (dedicator of cytokinesis 3 L homeolog): implicated via orthology, IEA based on DOCK3 (Hsa)
- dock3.S (dedicator of cytokinesis 3 S homeolog): implicated via orthology, IEA based on DOCK3 (Hsa)
- drd4.L (dopamine receptor D4 L homeolog): implicated via orthology, IEA based on DRD4 (Hsa) | marker via orthology, IEA based on DRD4 (Hsa)
- drd4.S (dopamine receptor D4 S homeolog): implicated via orthology, IEA based on DRD4 (Hsa) | marker via orthology, IEA based on DRD4 (Hsa)
- drd5.L (dopamine receptor D5 L homeolog): implicated via orthology, IEA based on DRD5 (Hsa)
- drd5.S (dopamine receptor D5 S homeolog): implicated via orthology, IEA based on DRD5 (Hsa)
- foxp2.L (forkhead box P2 L homeolog): implicated via orthology, IEA based on FOXP2 (Hsa)
- foxp2.S (forkhead box P2 S homeolog): implicated via orthology, IEA based on FOXP2 (Hsa)
- git1.L (G protein-coupled receptor kinase interacting ArfGAP 1 L homeolog): implicated via orthology, IEA based on GIT1 (Hsa)
- git1.S (G protein-coupled receptor kinase interacting ArfGAP 1 S homeolog): implicated via orthology, IEA based on GIT1 (Hsa)
- gnb5.L (guanine nucleotide binding protein (G protein), beta 5 L homeolog): implicated via orthology, IEA based on GNB5 (Hsa)
- gnb5.S (guanine nucleotide binding protein (G protein), beta 5 S homeolog): implicated via orthology, IEA based on GNB5 (Hsa)
- grm8l.S (glutamate receptor, metabotropic 8 like S homeolog): implicated via orthology, IEA based on GRM8 (Hsa)
- hmgcr.L (3-hydroxy-3-methylglutaryl-CoA reductase L homeolog): implicated via orthology, IEA based on HMGCR (Hsa)
- hmgcr.S (3-hydroxy-3-methylglutaryl-CoA reductase S homeolog): implicated via orthology, IEA based on HMGCR (Hsa)
- htr1b.L (5-hydroxytryptamine (serotonin) receptor 1B, G protein-coupled L homeolog): implicated via orthology, IEA based on HTR1B (Hsa)
- htr1b.S (5-hydroxytryptamine (serotonin) receptor 1B, G protein-coupled S homeolog): implicated via orthology, IEA based on HTR1B (Hsa)
- mmp9.2.L (matrix metallopeptidase 9 gene 2 L homeolog): marker via orthology, IEA based on MMP9 (Hsa)
- mmp9.2.S (matrix metallopeptidase 9 gene 2 S homeolog): marker via orthology, IEA based on MMP9 (Hsa)
- mmp9.S (matrix metallopeptidase 9 gene 1 S homeolog): marker via orthology, IEA based on MMP9 (Hsa)
- mthfr.L (methylenetetrahydrofolate reductase (NAD(P)H) L homeolog): implicated via orthology, IEA based on MTHFR (Hsa)
- mthfr.S (methylenetetrahydrofolate reductase (NAD(P)H) S homeolog): implicated via orthology, IEA based on MTHFR (Hsa)
- slc6a3.S (solute carrier family 6 (neurotransmitter transporter), member 3 S homeolog): implicated via orthology, IEA based on SLC6A3 (Hsa)
- slc6a4.L (solute carrier family 6 (neurotransmitter transporter), member 4 L homeolog): implicated via orthology, IEA based on SLC6A4 (Hsa)
- slc6a4.S (solute carrier family 6 (neurotransmitter transporter), member 4 S homeolog): implicated via orthology, IEA based on SLC6A4 (Hsa)
- slc6a4l.L (solute carrier family 6 (neurotransmitter transporter), member 4 like L homeolog): implicated via orthology, IEA based on SLC6A4 (Hsa)
- slc6a4l.S (solute carrier family 6 (neurotransmitter transporter), member 4 like S homeolog): implicated via orthology, IEA based on SLC6A4 (Hsa)
- thrb.L (thyroid hormone receptor, beta L homeolog): implicated via orthology, IEA based on THRB (Hsa)
- thrb.S (thyroid hormone receptor, beta S homeolog): implicated via orthology, IEA based on THRB (Hsa)
- tph1.L (tryptophan hydroxylase 1 L homeolog): implicated via orthology, IEA based on TPH1 (Hsa)
- tph2.L (tryptophan hydroxylase 2 L homeolog): implicated via orthology, IEA based on TPH2 (Hsa)
- tph2.S (tryptophan hydroxylase 2 S homeolog): implicated via orthology, IEA based on TPH2 (Hsa)
- ust.S (uronyl-2-sulfotransferase S homeolog): implicated via orthology, IEA based on UST (Hsa)
